# GO0060956 endocardial cell differentiation

Organism: Rattus norvegicus
Source: miEAA, miRWalk GO mature

microRNAs (1):
rno-miR-34a-5p
